Organism: Homo sapiens
Source: Enrichr library DepMap CRISPR GeneDependency CellLines 2023
Set type: genes whose CRISPR knockout reduces the fitness of a cancer cell line
Resource: https://depmap.org/

Genes (457):
NDUFB5, UBA6, COQ7, ZNF786, KHDC4, DPY30, ZNF83, GMNN, ICE2, DUXA, MRPL12, MEAF6, DLG5, ITGA7, ECSIT, CD58, TIGD3, SNX17, PRUNE1, KLF16, NDUFS7, MIX23, PXN, MRPL42, TRAF2,
NDUFA2, FOXRED1, ACACA, NDUFA1, MTRF1L, NDUFA6, CCNC, ZNF322, TACC3, TIPARP, RPL22L1, NUP35, COXFA4, IST1, TAX1BP1, COQ2, ATG4C, MAPK14, CD151, QRICH1, KIF2C, NPM1, FOSL1, TWNK, HAX1,
NT5DC3, MAP3K11, KRTAP5-1, WDR73, RRN3, MTCH2, LIG1, FDFT1, PC, RPL36A, MRPS18C, LSM12, MED10, CSNK2A1, WAPL, BRD7, MRPL3, RAB21, HSP90AA1, CYB5R4, HNRNPA1, LCN15, GSTM3, PET117, SLC25A51,
MARK2, TMEM179B, SLC31A1, SDHB, NACA2, ASCC1, NDUFS1, GIGYF2, GTSE1, KDM1A, GET1, RCC1L, TP53BP2, MRPL44, RAB6A, TBC1D10A, PAIP2, RPS2, KIFC1, RPRD2, TFB1M, UQCC2, MRPL20, CPOX, ZNF180,
SLK, CNN2, CCDC25, SUMO2, HES7, ARPP19, NDUFA13, NDUFA8, GATAD2A, C1D, MRPS15, GPR137, MTIF2, SPINT1, TADA1, METTL17, MMGT1, FAM50A, EZR, LRRC3C, COQ3, STARD7, WDR70, NDUFAF3, MTHFD2L,
WAC, DPCD, VTI1B, KCTD6, VPS4A, SLC6A8, CDC25B, ZNF730, NME6, PIK3CA, CKS2, RPL35A, PARS2, RBM18, NDUFC1, SCAF1, MEPE, GATB, RTN3, PAPPA, ZNF273, ALDOC, KIF2A, EMC1, GATC,
ATP5ME, SMG1, KLF5, TMEM126B, MRPL50, RBM10, LCE2C, RASGRP2, ZNF486, YIPF3, TMEM216, ERBB2, INTS10, UFL1, NDUFB4, HNRNPA3, ABHD17A, ZSCAN20, CYP4F2, CNOT9, APC2, RAD9B, CAMSAP2, YTHDF2, CD27,
TAF6L, STAG2, HUS1, ILK, RBSN, POC1A, CDH1, NFU1, COA5, RPSA, OGFR, KCTD10, RPL13A, CCDC9, UBE2V1, RER1, TCEANC2, SLC25A38, MTRES1, GGT1, NFRKB, MRPS17, DEFB125, TMEM242, PHAF1,
SLC25A10, CHCHD7, INTS13, ATP5PO, PDSS2, TM2D3, RBMS3, RPL7L1, FAM177B, RRP36, RANBP1, ZMYM2, MRPS6, NDUFB1, EFR3A, SLC33A1, EEFSEC, COMMD6, EEF1A1, ASCC3, FAM234B, JAZF1, ANKIB1, SNRNP48, KIF18B,
EPOP, CEPT1, ZC3H10, MYPOP, KCNJ9, RPL15, SP2, BICDL2, USP18, AP5M1, INS, NDUFA5, LIPA, KCTD11, KMT5B, MRPS28, ZNF563, HYDIN, BCAP29, MRPS18B, SDHAF2, ZBTB12, SH3GL3, FNDC3B, H2BC10,
COX6C, TAF5L, MED19, TTC19, CCNE1, DICER1, LCE1F, TMED5, TADA3, CBX3, SIGLEC11, CIAO2A, PDK2, FBLIM1, ISYNA1, MRPL47, CNFN, ALX3, SPIC, PPA2, COX6B1, COX10, MRPS26, TLN1, FASN,
DMAC2, PPP6C, FANCD2, CYC1, PRORP, MRGPRX1, FKBP3, KRT8, RHOA, RAP1A, ESRRA, RPS10, TMEM165, NARS2, H3C11, ACBD7, MRPL11, FAM91A1, ADRM1, RPUSD4, POLG2, WDTC1, ARF1, DTD2, WWTR1,
HSD17B10, GRN, MPRIP, MRPL24, MRPL23, RWDD4, ARF6, MRPS9, DDN, NSUN4, PPP3CB, FIS1, BRAT1, VCAN, COX4I1, KRAS, NFE2L3, LLPH, MRPS7, MRPL48, CLEC2B, RAB5A, DPY19L2, ERAL1, NDUFB8,
STXBP3, FADD, NCKAP1, H4C16, RPL21, HAPLN2, PHF6, STUB1, MRPL58, BORCS5, ARSB, PYM1, CTNNA1, MED24, ARHGEF7, PDZK1, MRPL28, RPL6, MXRA7, P2RY12, PTTG1, ZNF404, RARS2, PARD6B, STX4,
HIGD2A, MRPS35, GRK2, NXT1, CEP290, ARPC5, CNEP1R1, POLR2M, GCN1, ISCA1, ARPC2, PARN, RNF168, PRKCI, ZNF143, KRT72, REXO5, BCHE, ELMOD2, MYBL2, TBX15, ZNF428, CBFB, NDUFA9, HNF1B,
TFAP4, DLG1, SETDB1, NDUFV2, SNRPD3, MBTPS2, PDZD11, MRPL16, MRPS25, UNC45A, SNAP91, LGR5, EXTL2, EIF5B, WARS2, PPCS, MRPS2, RPL23A, CTDSPL2, ATP5MK, HGF, RSRC2, PIGY, ELMO2, CPAMD8,
LIX1L, KNTC1, NDUFB2, DMAC1, IL18, DSTN, POM121, PKN2, COPRS, UQCRQ, UFC1, EIF1AY, NDUFA3, ZNF37A, RMND1, WDR36, LARS2, SPRR1B, NDUFV1, CACYBP, LRRC15, AMZ2, UGT1A5, ADSS2, AARS2,
SOCS3, BRPF1, CTNNB1, QRSL1, TIMM17A, SOX2, INTS15, EIF4E2, RSPRY1, PAX3, SLTM, SETD7, IGF1R, CS, ALG10B, PIK3R4, YWHAZ, MICOS10, TIPRL, G3BP1, MRPL15, CERS2, C18ORF21, MRPL46, CYP2C18,
KAT2A, COX15, ATP5MG, LYPD6, FCGR1A, INTS4, MLX

Gene set: PL4
